homocystinuria-megaloblastic anemia cblG type
Homo sapiens, Rat Genome Database disease ontology annotations

An amino acid metabolic disorder characterized by failure of cells to incorporate methyltetrahydrofolate into methionine, impaired methionine synthase activity in the presence of a reducing agent, and somewhat variable features that include delayed psychomotor development, hypotonia, megaloblastic anemia, homocystinuria, and hypomethioninemia that has material basis in homozygous or compound heterozygous mutation in MTR on chromosome 1q43.

Identifier: DOID:0112256
Synonyms: Arakawa's syndrome 2; Arakawa's syndrome II; Arakawa syndrome 2; HMAG; homocystinuria-megaloblastic anemia, cblG complementation type; HOMOCYSTINURIA-MEGALOBLASTIC ANEMIA, cblG TYPE
Parent terms: is a autosomal recessive disease; is a Homocystinuria-Megaloblastic Anemia
Evidence codes: IAGP association of genotype and phenotype

Genes annotated directly (1):
- MTR (5-methyltetrahydrofolate-homocysteine methyltransferase): IAGP from ClinVar; IAGP from ClinVar PMID:12068375; IAGP from ClinVar PMID:17576681; 7 more
